Transcription factor: foxh1 (forkhead box H1) (part 1 of 2)
Species: Danio rerio
Database: UniBind robust binding sites
Method: ChIP-seq peaks with a well-placed motif match, within 1000 bases of a transcription start site

Genes with a site, most supported first (3155):
rpl24, cep97, hikeshi, klf7a, pmm2, trpc5a, grk4, gne, casp3a, 5S_rRNA, chrnb5a, fgfbp1b, ugdh, dctpp1, mxd4, zic2b, wbp1lb, mir734, gtf2f2a, LOC137496067, tmem184c, ENSDARG00000117649, gpm6ab, hmx4, hmx1,
dok1a, zgc:66472, crybb1l2, zdhhc5a, wu:fc21g02, tmem109, evi5l, map2k7, eif5b, si:dkey-7a20.9, bcl9, meis1a, spred2a, get3, si:dkey-121b10.8, xpo1a, akt3b, nup133, taf5l, dla, golga7ba, slc25a23a, vps54, aftpha, rab1aa,
slc25a10b, metrnlb, nilt79, dyrk1aa, smad4a, ash2l, ror2, nfil3, ppp2cb, tbc1d10ab, slc27a4, hsdl2, ptbp3, unm_sa34860, si:busm1-57f23.1, sigmar1, galt, si:dkey-88l16.5, erbin, slc27a6, mir301c, fbxw11b, bacc1, rnasekb, scaf4a,
ENSDARG00000056664, ENSDARG00000069129, med13a, h2ax1, hist2h2l, panx3, zar1l, kl, stard13a, pom121, uspl1, bhlha9, dcps, gramd1ba, gltpb, taar19f, taar19d, taar19b, setd1ba, linc.setd1ba, casp17, il1b, col2a1b, zgc:77375, timp4.1,
phactr3b, srsf6b, si:ch73-1m18.2, faim2b, mir196c, dnajc14, kif21b, dre-mir-724, dnajc16l, gata2a, arid3a, ctdspl3, si:ch211-253b8.2, bmp7a, rbms1a, hyls1, jupa, cdc6, si:dkey-8o15.3, wipf2a, plppr3b, prickle2b, cadpsa, fezf2, cntn2,
phf20a, snai1a, tp53inp2a, adnpa, comtb, ptpdc1a, si:ch211-126h24.1, si:dkey-14f19.3, eif4g3a, si:dkey-161f11.2, xk, ugt1b7, ENSDARG00000117553, inka1a, pde12, gnb4b, wu:fj29h11, si:ch73-301j1.1, cdr2b, ubtd1b, tlcd3bb, kansl1a, dlx4b, adoa, smarcd2,
atoh1c, foxh1, svild, xrcc6, desi1b, csdc2a, slc16a8, arhgap17a, polr2a, mkxa, mpp7a, calm2b, pigf, cript, six3b, msl1b, hoxb1b, psme3, nbr1a, arl4d, si:dkey-11c5.11, cacna1g, si:ch211-194k22.8, srsf2a, nog3,
trim8b, adkb, ryr2a, sec31b, cyp4f3, lrit1b, prepl, camkmt, slc3a1, ube2d3, cdc25b, pank2, mavs, marchf8, washc2c, tspan14, si:dkey-191g9.5, ndst2a, camk2g2, usp54a, nfkb2, hk1, kat6b, papolg, linc-mir30e-2,
fgf8a, polr1c, pcgf6, ldb1a, tacc2, wnt8b, tysnd1, tdrd9, ppm1aa, six1a, golga5, nusap1, oip5, jag1b, gpr75, nkx3.3, si:dkeyp-2e4.6, si:dkeyp-2e4.7, olig4, slc29a1a, bcl2l11, ENSDARG00000116483, mrpl2, adad1, slc35a4,
hmgxb3, si:ch211-163f17.1, slc44a1b, abca1b, hnrnph1, dnd1, cxxc5b, psd2, fgfrl1a, fmr1, ctbp1l, med12, mars2, kif3a, ENSDARG00000110728, LOC107195253, arhgef37, arap3, xiap, nxt2, hmmr, insb, si:ch73-315i10.1, slc7a2, her11,
cfl1, foxo4, si:ch211-191o15.6, zic3, arr3b, ube2a, lnx2b, si:ch211-231b5.9, stard14, si:ch73-335m24.2, wnt8a, ENSDARG00000105311, elovl6, zgc:153018, si:ch211-168f7.5, ganabb, setd7, tnip1, fam193b, nipsnap2, schip1, si:dkeyp-97b10.3, nnr, kpna4, cul3b,
mmp28, srprb, cux1b, dnajc30b, cldne, cldna, hmgn1a, gab2, fkrp, si:dkey-31c13.1, diabloa, zgc:174895, si:dkeyp-118e10.6, clptm1, igldcp, dre-mir-21-2, ncam1b, igsf9ba, map6b, med13b, ppp1r14ab, plekhg2, sik2b, phykpl, ube4a,
bbc3, phf12b, ywhae1, rflnb, vps53, brip1, nova2, si:ch211-137a8.2, zgc:113149, msi2b, wsb1, cuedc1b, brca2, dchs1a, arfip2a, mgat1a, nphs1, kirrel2, si:dkey-238d18.15, igsf11, sall3a, mbpb, arhgef2b, popdc3, si:ch73-54f23.4,
tpi1b, lpcat3, u2af2a, ntd5, atg12, gra, rpl18, hdac9b, colq, apoc2, ywhabl, znf576.2, lratd2b, dync1i1b, atxn1b, tmem145, ENSDARG00000108060, nr4a3, si:ch211-197h24.8, tmod4, csnk2a1, ptp4a3b, akirin1, taf12, ctps1b,
capn7, tgfbr2b, rbms3, si:dkey-103m22.1, cenpw, si:ch211-195p4.4, cep85, gramd1a, smarcc1a, rundc3b, slc25a40, dbf4, rnf144b, ENSDARG00000113702, zgc:101716, arhgap33, rgl2, syngap1b, lim2.5, fam110d, ifnlr1, ubr5, si:zfos-591e8.2, gchfr, siva1,
tmx4, LOC100330257, coq8ab, shprh, ctbp2a, lrfn5a, setd3, ebf3b, ank3a, vax1, ptena, otx1, zbtb8a, acss1, rcan3, disp2, adam12b, zgc:162964, myo6b, slc25a21, nkx2-9, stard9, kiz, otx2b, si:dkey-166f24.2,
si:dkey-224a6.4, tagapa, slc39a9, pxdn, spred1, slc9a1b, celf6, serp1, pdcd10a, slc30a4, nnt2, kcp, si:dkey-30c15.2, LOC110438083, rfx4, si:ch211-245j22.3, bmal2, wee1, znf143b, chtf8, bbs2, znf423, arih1, skor1b, morf4l1,
paqr5a, bida, sema4ba, hipk3b, gse1b, dusp22a, clasrp, luzp2, mapk6, si:ch211-235f12.2, akt2, polr2i, baz1b, spred3, pld3, tert, msto1, tmem79a, klhl7, clptm1l, sp4, chd4a, gnb3b, si:dkey-89b17.4, si:dkeyp-113d7.1,
brd2a, pbxip1a, ash1l, iffo1a, usf2, epb41a, si:ch211-173b8.3, tbxta, zdhhc18b, ddah2, hoxa1a, dazl, neu1, LOC137487327, si:dkeyp-46h3.8, tent4a, marcksl1b, fam49al, ENSDARG00000117432, rbbp4, zgc:111986, znf704, rpl30, azin1b, nxph1,
trioa, plekho1a, ubp1, cap1, ext1b, zgc:174263, wrnip1, foxq1a, prkacbb, slc22a23a, pik3r3a, iba57, rc3h1b, si:ch211-71m22.3, abi1b, fam78ba, rpap2, glmna, sdr16c5a, ENSDARG00000117820, arhgef4, artnb, ENSDARG00000104683, kdm4ab, bmi1b,
ralab, rab2a, lmo4a, prrx1a, ocln1, si:rp71-39b20.6, cnn2, crsp7, slc35g2a, tmem59, tmx3a, tesk2, LOC100150236, chmp5a, cyriba, kif2c, tradv30.0.6, pak2a, insra, si:rp71-1g18.1, zgc:110158, keap1a, slc39a6, RNaseP_nuc, mpz,
prpf38b, eeig2a, pax3a, acsl3b, hecw1b, ENSDARG00000099839, shda, pnhd, klf2b, loxl5b, tcf3a, si:ch211-155e24.3, pnp5b, znf292b, fynb, pnrc1, akirin2, exoc8, ipcef1, cyp46a1.2, snw1, pum2, ttr, b4galt6, si:dkeyp-51f12.3,
ylpm1, ints7, myoc, ccm2, fndc4a, ppm1ab, rtn1b, rasl11b, LOC108180337, ginm1, mylk4b, prima1, ppp4r4, asb2a.2, zgc:153157, susd6, sox11b, nhsl1b, sash1a, sec63, lratd1, si:dkey-65b13.1, si:dkey-65b13.12, ppp4r3a, rxrgb,
pde4dip, lft1, lbr, abracl, rnf217, mixl1, kif3ca, rab10, lin28b, si:zfos-223e1.2, gsdf, nup54, zgc:163077, si:dkey-50i6.6, notch1a, zgc:122979, psmd5, mob1bb, fpgs, tbca, dcaf12, fut7, zgc:193801, rxraa, rimbp2a,
hpse, tnksa, ndr1, htr3b, rfc2, si:ch211-196o14.5, gfpt2, cnot6a, aldh3a2b, GABRB2, p4ha2, ammecr1, kif4, rnf121, pitx1, ENSDARG00000111644, srsf3b, znf1175, si:zfos-943e10.1, kdm4b, ENSDARG00000116207, arhgef18b, mrasb, si:ch1073-44m10.1, ankmy1,
rc3h1a, frem1b, sbno2b, ncanb, pias4a, ankrd24, tle5, glrx2, uchl5, ccdc50a, si:rp71-23d18.8, crebbpa, mcrip2, arhgap19, si:ch211-276k2.3, sox2, klc4, ncbp2, sirt7, l1camb, mafba, hmga1a, ENSDARG00000117647, cnbpa, nav1a,
ENSDARG00000117706, tm9sf4, si:dkey-66g10.2, krt18a.1, ppp4r2a, birc7, dnajc5ab, gid8b, ccdc30, rcc2, erbb3b, atf7a, larp4aa, sp5l, si:dkey-149i8.3, huwe1, kif1b, foxl2l, tbx18, irak1bp1, lca5, sgk1, si:ch211-148l7.4, cmtr1, hoxc9a,
si:dkey-81p22.14, atp9a, ENSDARG00000117352, e2f1, rnf150b, si:ch1073-468o21.1, g3bp2b, tec, asgr1a, vdra, ppp1r3g, tfap2a, tmem14ca, si:ch211-285f17.1, myca, eya1, pabpn1, ezh2, ctdspla, mir26a-3, wasf3b, rrs1, ndufb4, si:ch211-80n22.8, adgrg2a,
phc3b, skilb, fndc3bb, rab11fip3, eps8l1b, LOC141380768, mfsd1l, gorasp1b, ttc21a, acvr2ba, pigm, ENSDARG00000116725, rfx7b, rsl24d1, twf1a, neo1b, ENSDARG00000102069, c25h12orf75, arpp19b, phf21ab, psmd13, gal, LOC100538242, drc7, dbx1b,
cnot1, e2f4, ENSDARG00000042107, nt5dc3, sycp3, si:ch211-147k9.3, pkp3a, osbpl5, si:ch73-182e20.4, lrrc61, cib2, usp3, atp8b4, rps27l, si:ch211-113a14.9, mafb, pamr1b, LOC108179091, si:ch73-211l13.2, tcf20, jpt1b, crebbpb, cbx2, nog1, foxk2b,
dnaja3a, ccnf, slc25a19, nme4, xpo6, rps2, ndufb10, cbx8a, si:ch211-198m1.1, il12rb2l, si:dkeyp-51f2.3, mrc2, atxn7l3a, ube2z, hoxb7a, prr15la, cbx6b, bptf, ntn1b, ankrd54, ypel3, grna, syt3, armc5, si:dkey-66i24.7,
saxo3, fthl27, si:dkey-16p21.8, sgsm3, rbbp6, caskin1, gps1, gspt1l, mlx, znf281a, si:ch73-14o21.1, epn2, smurf1, ttyh3a, mafk, uncx, usp31, raver1, lpar2a, brd4, zmp:0000001048, s1pr2, ppp1r27a, recql5, si:ch73-366l1.5,
srsf2b, helz, baiap2l1b, ENSDARG00000097098, zgc:113295, noxo1a, slincr, phtf2, scaf11, dus4l, cog5, ano2b, rassf3, si:dkey-14d8.1, foxp2, wnk1b, erc1b, chst11, tmem243b, dmtf1, sbf1, net1, podxl, cry1a, msrb3,
grip1, prickle1b, twf1b, chpt1, avpr2l, dre-mir-129-1, ppp6r2a, gsap, ppp1r12a, mdm2, tmcc3, nr2c1, si:dkey-124l13.1, ptprb, surf2, tnks1bp1, zgc:153352, si:ch211-185j11.3, zdhhc8b, aacs, si:dkey-234h16.7, ENSDARG00000093081, shisa2a, ctdnep1a, cyp1d1,
dhfr, gtf2h2, arvcfb, si:dkeyp-86b9.5, thy1, f11r.1, phldb1a, arcn1a, atp2a3, zmat5, si:ch211-158m24.13, ptges, si:dkey-34e4.1, ptger4b, eda, capns1a, mink1, fsta, fancg, bcl7a, ubb, edil3a, rasa1a, fam169aa, wdr36,
dtx2, doc2b, bckdk, ehd2a, akap10, pappab, si:ch211-233f10.7, mir219-2, coq2, tex55, isca1, zgc:153044, tbx3a, mbd5, bmerb1, orc4, sp5b, cep170ab, nfil3-5, cyp27c1, fzd7b, nfe2l2b, si:dkey-3d18.5, sumo3a, ccdc80l1,
gjc4a.1, gga1, nol11, glulb, pkn2b, wwc3, gpbp1l1, prpf38a, orc1, il23r, cth, chst7, ube3a, slc48a1b, c1galt1lb, os9, ankrd33ab, rft1, patz1, entpd8, sec61a1b, frmd4ba, stx16, mych, mtss1,
esyt1b, tfap2c, mims2, zgc:65895, tox4b, si:ch211-272h9.6, si:ch73-368j24.1, arnt2, abhd17c, pdcd7, rasl12, mespaa, mespba, pax6b, csrp3, prmt3, eml3, ecsit, cth1, ntn4, efnb3b, mettl3, fxr2, tnfsf10l, LOC103911374,
si:dkey-183c6.8, LOC137496277, mrpl52, mark2b, sb:cb1058, hmgb3a, ext2, si:ch211-107p11.3, alx4a, cyp2r1, lmo1, gnao1b, foxb1b, rorab, vps13c, znf710b, sema4bb, aldh1a2, mindy2, adam10a, rnf111, mtmr10, cd81a, zgc:153219, mns1,
si:ch211-194p6.7, si:ch211-194p6.11, rfx7a, chd9, htr5ab, scrib, garem1, vps35, orc6, cdh11, ca7, ccne1, zgc:162297, dthd1, ankrd46b, cited1, hdac8, znf280d, fgf19, nagk, rpl13, phlpp2, elp5, kcnip4a, si:dkey-46i9.1,
ark2cb, fbxl17, hdac6, hcfc1b, brpf3b, pip5k1bb, dab2ipa, atp2b3a, rhoaa, sin3b, rnf11b, osbpl9, zgc:77486, nfic, csde1, ythdf1, si:ch211-196c10.13, srpk1a, prex1, sema3ga, slc26a6.2, capza1b, zbtb35, kdm5c, renbp,
zgc:162200, ywhabb, si:dkeyp-104h9.5, mfn2, prickle3, slc25a37, tcf7l1b, nr6a1a, fgd, creld1b, atp5mc3a, chn1, sp5a, fhl2a, cfap65, rab20, naxd, ankrd10b, lrrc58b, igf2bp2a, fzd7a, raph1a, mycbp2, zmym2, mphosph8,
rev1, rbm44, itgb5, nabp1a, acvr2aa, tbc1d4, nalcn, plcl1, gpr161b, shox, upf3a, mfsd6b, ube2e3, pde1a, frzb, adarb1b, si:dkey-222l20.1, arpc2, fastkd1, tbr1b, pcdh8.1, cog3, prozb, tfdp1b, pros1,
jam2a, appa, atp1a1a.4, rap2ab, farp1, cnppd1, grapb, alkbh5, hapstr1b, gaa2, eif3f, dachb, dmd, pcdh10a, ppp2r2ca, LOC567498, chic2, ACEA_U3, U3, vps37a, mtmr7b, helt, ankrd37, rnf38, limch1a,
clrn2, tll1, glrba, pds5a, n4bp2, fam184b, sh3d19, tmem131l, npy2r, cxxc4, bnc2, si:dkey-281i15.10, ankrd10a, raph1b, zc3h13, bora, mzt1, nlgn4xa, cldng, znf654, arl13b, nsun3, lmo7b, usp38, gab1,
zgc:152968, znf827, lsm6, pou4f2, ednraa, fam193a, galnt7, ing2, naa15b, ENSDARG00000052899, gpr78a, dok7b, rgs12b, paip2b, tmx2b, med19b, si:dkey-28b4.8, tmem187, adisspa, atf7ip, si:dkey-251i8.2, cab39l, mhc1zda, caly, msx1b,
zgc:175214, herc56.2, ENSDARG00000116732, junba, rab3da, inpp4b, si:ch211-133l11.10, si:ch211-202h22.7, gprc5bb, pi4k2a, zgc:158803, mycbpap, colgalt1b, akt2l, rfx3, triap1, tdgf1, LOC100535760, slc71a2a, pdxp, pnx, slc25a1b, tor4aa, naa25, pitpnb,
slc46a2, tmem150c, sec31a, zgc:113274, chd1, ddx4, mat2aa, plpp1a, pmaip1, snx18b, rasgef1bb, rc3h2, si:dkeyp-68f6.3, nrarpa, ugcg, plac8.1, smad2, cldn23.2, smarcad1b, vsig8a, ppp3ccb, tcimb, golga7, etf1b, fgf18b,
pcdh1g32, ENSDARG00000107280, med11, si:ch1073-143l10.2, ltn1, nle1, cadm2a, smpd1, trim3b, dchs1b, si:ch211-263p13.6, frmd8, zgc:193742, cltca, bbx, crtam, hspa8, bsx, si:dkey-250d21.1, zgc:110006, ripk4, hmgb1a, ubl3a, nipblb, phf12a,
msi2a, mir125b-3, usp25, nrip1b, mipepb, rps25, cry5, rab11fip1b, cabp1b, ssbp2b, grk3, ppiab, mettl1, rab43, mybl2b, rbms2a, camk2n1a, ptprga, cse1l, gamt, U6, larp6b, tmem38a, adgrl2a, Metazoa_SRP,
krt93, krt94, gpr179, si:ch211-156l18.7, krt95, rbbp7, zrsr2, chrna4b, si:dkey-13m1.5, arrdc2, ptbp1b, sgta, lrig1, tafa4b, prkcdb, ENSDARG00000096939, id1, taf4, mapkapk2a, foxp4, mdm4, atp2b4, optc, rem1, ndrg3a,
trpc4apa, mafbb, phf2, nr0b1, pir, cacna1ab, ier2b, nacc1b, sipa1l2b, si:ch211-107e16.2, card19, wnk2, yod1, snrpe, si:ch211-112f3.4, uts2b, fbxo2, iffo2b, slmapa, sptbn1, shroom2b, srsf7b, nid1b, ENSDARG00000102977, afmid,
tk1, mpripb, abcc3, tob1b, polr3e, pemt, tmem101, lsm12b, mazb, cabp5a, brsk1a, tbc1d12b, ube2d1b, zgc:171971, phyhiplb, slc16a9b, ccdc6b, cyp26a1, erbb2, dnajc9, si:ch211-207i20.2, p4ha1a, ppp1r9bb, slc4a1b, si:dkey-199c16.2,
eef2k, rac1a, raraa, btbd16, waplb, cmn, fkbp10b, hexim1, znf281b, htr7, ch25h, atad1b, papss2b, usp42, mrtfab, zc3h7bb, dmc1, ercc4, ubald1a, stx4, ormdl3, neurl4, mfsd8, jcada, foxn2b,
fbxo11b, hcar1-4, ppm1bb, epas1a, zeb1b, znf438, tbx21, si:ch211-214e3.5, bms1, kcnk1a, slc68a1a, fscn2b, si:dkey-21c1.8, bahcc1b, bicral, si:ch73-127m5.2, kcnj16a, unk, unc13d, sdk2b, dpysl4, ptprea, foxi1, bccip, ush1gb,
fh, ppa1a, ascc1, chst3b, dnaaf2, arfgef3, xpo5, pde10a, mcu, spred2b, si:ch1073-121p1.1, agpat5, pitx3, macroh2a2, prkg2l, atl2, tm9sf3, sufu, rpia, atrn, mark3a, si:ch211-57f7.7, vdac2, tet1, stox1,
tlr4ba, emx2, ccdc172, glud1a, shld2, vps26a, sorbs1, oprm1, phactr2, ccsapb, pdcd2, rhoua, erlin1, col17a1b, slka, bag3, pdlim1, rims1a, cnnm2a, cxcl12a, six4a, prkcha, tc2n, fbln5, tmem39b,
erlec1, mycla, LOC794838, cnih1, sos2, ifi27.2, tarbp1, btaf1, vsir, fhip2a, ENSDARG00000102188, zfand3, si:dkeyp-2e4.8, maco1b, fgfr2, mtrf1l, anapc1, fbxo11a, egln1a, irf2bp2a, herc4, znf518a, ventx, vox, nkx6-2,
pwwp2b, fgf2, si:ch73-208h1.4, llcp, slc16a2, hrh2a, si:ch1073-329i9.1, lbx2, hnrnpaba, stox2b, si:ch211-51f19.1, ube2d2, purab, dnajc4, vegfba, tgfb5, atg2a, abcb7, neurl1b, LOC137487572, prpf19, maml1, canx, slitrk4, ctbp1,
maea, ran, si:dkey-83d4.5, gabra6a, nudcd2, si:ch211-107m4.1, kctd16a, cpeb4a, g3bp1, b4galt7, lman2, tgfbi, neurog1, tsc22d3, acsl4a, sorbs2b, mbnl3, mir20b, mir19c, mir18c, arhgef6, si:rp71-46j2.3, pdzd11, gdpd2, rab41,
lamp2, cul4b, foxa, wnt8-2, afap1l1a, rnf145a, ebf1a, zbtb3, lsm11, glrbb, ENSDARG00000117556, csnk1a1, elf1, xkrx, nox1, chrnb5b, si:ch211-170a17.1, bend4, ccna2, rapgef2b, mif, si:dkeyp-121d2.7, si:dkeyp-121d2.4, ppp2caa, nsd1a,
b4galt1l, limk1a, il12a, taf15, panx1a, ENSDARG00000113542, hnrnpl2, gjd1b, si:dkey-270j5.1, sacs, dscaml1, scn4ba, ENSDARG00000117705, nectin3a, hip1, mrpl28, cltcb, rps6kb1b, si:ch211-213d14.3, pou2af3, dixdc1a, spint2, si:ch211-51k14.4, il15l, timm50,
tnfaip1, sgsm2, grik4, rnf26, tmem97, poldip2, abhd15a, cluha, hic1, ppm1da, blmh, si:ch211-137a8.4, nrip1a, nufip2, si:dkey-19d21.4, nf1a, hmgb1b, tex26, frem2b, trpc4b, lsr, crppa, ENSDARG00000097289, agfg1a, sst1.2,
mtnr1ba, spsb4b, slc25a36b, ctsc, gria4a, pdgfd, cldn15lb, si:ch211-229n1.8, chrd, sfrp2l, irx2a, adamtsl4, cers2b, tgfb2, inpp5b, tpbg, cyth2, ENSDARG00000103037, ctnnb1, si:ch211-195i24.1, foxo6a, pomgnt2, cobl, taf2, ncalda,
si:dkeyp-77h1.4, gsk3ab, tlr21, slc2a3b, cox6b2, epn1a, prkcg, zgc:174888, fdps, si:dkey-85k15.6, LOC100149015, sntb1, ankib1b, setd2, iffo1b, gtf3c6, nop2, zyx, fam131bb, si:ch211-254p10.2, sp8b, pals2a, gnl1, snx27b, cadm4
